Factor: ZNF2 (zinc finger protein 2)
Species: Homo sapiens
Database: ChIP-Atlas target genes
Method: ChIP-seq peaks within 1 kb of the transcription start site, averaged over public experiments; at most 1,000 genes are listed

Genes ranked by mean peak score (1000):
MRO, ITGB3BP, EFCAB7, HOXC5, CYB561D1, STAT6, POLR2J3, AURKAIP1, TBCB, POLR2I, ZNF790, SRP9, RNF146, STYK1, ZNF233, MBNL2, FIS1, SUPT7L, SLC4A1AP, PCDH1, HOXB13, ZNF829, ZNF568, DPYSL3, CASC3,
SNX17, EIF2B4, MGRN1, ZNF566, IL12B, ADAMTSL2, SNRPE, PRMT3, SF3A3, ITFG2, TMEM248, ZNF529, ZNF383, LRP6, SLC35A1, CCDC59, RABGAP1L, ERAP1, RSPH4A, ZNF571, ZNF540, ZNF382, TEX19, ATP5MC2, ADAM15,
POLR3B, NDUFS3, KBTBD4, GBA1, ZMPSTE24, PIK3C3, REXO4, NUF2, SRCAP, LOC730183, NOP16, HIGD2A, ZCCHC24, ANP32E, WASF2, PEX3, ADAT2, TSHZ2, CHPF, ZBTB45, TMEM242, SLC24A1, INTS14, USPL1, HMGB1,
ZFP30, CCR7, ECE1, DSTYK, PAFAH2, RBM28, ZNF180, TRUB2, COQ4, WDR74, SMG8, DDX3X, KCTD9, CDCA2, TMTC2, ZNF284, ZNF425, ZNF398, SLC35E2B, H4C15, H4C14, SMAP2, DNAJB12, RPL5, NME1-NME2,
NME1, SMN2, SMN1, ARHGAP28, KDM5C, ZNF302, ZNF408, ARHGAP1, CMBL, MED23, TRIP4, SYNPO2, NDUFS7, GPR137, RBBP5, EPHB1, BMS1, PIK3R3, DPP9, THOC3, DNAJC9, ZNF850, ZNF226, METTL1, EEF1AKMT3,
DMAP1, NRXN2, HNF4G, TFPT, PRPF31, HINT3, CCDC97, ARFGEF2, ZNF793, SKIC3, ARSK, GMNN, TRDMT1, PTPRU, ODAD2, AP3M2, WASHC2A, IPO13, PRRT4, ZNF345, IGDCC4, SPSB1, EIF2D, POLR3E, DRC8,
NCBP2AS2, NCBP2, MGAT1, MAGOH, ZNF260, UTP3, BRWD1, CACNB3, DDIT4, AUNIP, HEMK2, FRA10AC1, SETD1A, TRMO, PNP, CZIB, SLC25A53, NDUFA2, IK, PSMD8, NOL8, INTS2, CENPP, UROS, BCCIP,
CCDC77, GTF2H2C, PRKAR1A, B3GAT2, GSTA4, SRFBP1, RPS4X, PHF8, NUFIP2, UFC1, GTF2H2C_2, DHX16, GABPB2, GPN3, FAM216A, TMEM101, SPDYE14, SPDYE10, RTTN, ZNF221, HNRNPH2, ZNF181, GOLGA3, VPS13B, TXN2,
TTLL4, RPS26, SRSF7, RASGRF2, PSME3, NFKBID, HCST, GTPBP3, GTF2H4, DEPDC1B, ZNF527, CCNI, NRBF2, AJUBA, SSBP1, CHMP7, ZNF165, ADAR, TTI2, SELENOH, GTF3C6, DHRS4, UBE3B, RPL37, CDK5RAP1,
GHR, MRPS35, CAMLG, IFT56, CFAP298-TCP10L, CFAP298, RBM42, SKIC2, NELFE, RPLP1, GDPD5, VTA1, TMEM259, NMBR, ZNF48, KDM5A, BLOC1S2, MRPL48, AP3S2, STX18, CSTF2T, BAG6, WASHC2C, LSR, ZNF461,
SIRT4, MRPS31, LAMP1, ZNF546, MTF2, LAMTOR5, TNPO3, HECTD1, GCDH, SLC25A16, PLPPR2, RPL27, LSG1, HDAC1, BTN3A2, IRAK1BP1, AIRIM, SMG7, GTF2H2, USP35, KCTD21, CEP70, ALKBH3, DCAF10, CREM,
ATXN7L2, FBXW4, CHEK1, ZNF3, LRFN2, CRBN, ALG10B, ARL2, LNPEP, BRF2, SAMD4B, PDCD11, CCAR2, ATP5MK, SNRPD3, GUCD1, TMEM170A, EIF1AD, DNAJC18, CPPED1, BANF1, SLC25A51, KLHL32, SDCBP2, KMT2B,
AP1G1, H2BC26, H2AC25, TEFM, USP30, SLC2A12, PPIP5K2, PAXBP1, GIN1, WDR11, TBL3, TPR, ODR4, C10orf67, SARS2, MRPS12, ZNF780A, MAN2C1, GTF3C5, AKAP12, LTA4H, GNB2, LGI4, PSMD3, NFYC,
DPP8, NSA2, GFM2, TM9SF4, SLC35A3, MRM3, KIF20A, GLOD4, BRD8, MTRFR, SKP1, ZDHHC6, VTI1A, SYNCRIP, SLC1A3, PAIP2, IFTAP, ADAMTS10, ZNF335, AMACR, ATG5, TRRAP, NOL7, CRB1, ZSCAN22,
TMEM41A, RSPH3, ACYP2, TOMM22, TMBIM4, PRDM8, TP53BP2, HEXIM1, COQ3, ZNF45, DCP1A, WDR36, LYPD5, DDX39B, VPS45, HAGH, FAHD1, MED11, TSFM, MRPL44, LRRC36, KCTD19, RPS12, RAB5A, PSMC4,
EFHB, SCAF11, NRSN2, CDC73, RBSN, CDC6, MYO9B, HAUS8, COA6, BORCS7, RSRP1, POC5, NFE2L2, PLK5, PCNX2, STX16, RPL38, TNFRSF10D, COQ8A, PCDHGB5, H4C8, THAP1, MRS2, MAP4, KCNK1,
DYRK1B, COL6A1, SFSWAP, SARAF, MRPL21, IGHMBP2, TSLIG3C, ZNF585A, TXNDC15, FUCA2, ZSCAN25, TARS3, GOSR1, PIH1D2, NKAPD1, FUS, ZNF225, GPAM, ZFP82, TIPIN, SNX15, NACA, MTMR6, KGD4, TDRKH,
KCTD5, SREK1IP1, RWDD2A, PGM3, CWC27, NOTCH2NLC, NDUFA6, ZNF585B, LMAN2, TIMM17B, SPRED1, SNAPC5, PQBP1, DUS3L, CCDC174, LRFN3, DLL3, CNIH3, ZNF582, H4C3, DDX18, COG2, LTV1, GPRC5C, ZFP14,
OTULIN, VPS52, RPS18, LUC7L, CCT2, AXDND1, ZZEF1, YARS2, MRPL42, CYB5D2, C1GALT1C1, KIF22, ADRA2A, NDUFB3, NBPF1, GINS3, HYCC2, TMBIM6, COX18, HMGA2, FAM133B, DRG2, SNRNP35, PCID2, MARCHF4,
CUL4A, ASXL3, ARPC3, TUT1, COMMD2, ARHGEF5, RPS14, STUM, CTH, INTS7, DTL, VPS33A, SPRING1, S100A13, RNFT2, RNF150, MLH1, EPM2AIP1, CHTOP, HEXA, GLIPR1L2, ENOSF1, TACO1, SF3B5, TOR1AIP1,
DKK1, CCNC, FITM2, URGCP, UBE2D4, NUBP1, PHLDB3, CATSPERG, GSPT1, DOHH, ADPGK, SAXO1, RRAGA, KLHL20, HIRIP3, GPHRB, FNTB, FBXW7, CLPTM1, TMEM168, HUS1, RNF6, ACTR8, SUGCT, SLC35E4,
PRDX1, P3H3, MPLKIP, GPSM1, ADGRG1, EIF1, COQ10A, RAB5B, CHD4, AMER2, SOCS3, RPL26L1, NUP62, IL4I1, ATF5, RRP15, MTR, RBM8A, ZBTB9, ADD2, SELENOT, RPS6, LRFN1, KIFAP3, C10orf88,
ARMC2, RPS19, DLAT, B3GALNT2, ZNF573, SLC6A1, PMF1-BGLAP, PMF1, MCIDAS, DYRK4, TMEM39B, RAB11A, ZKSCAN3, TMEM63A, SLC35B1, CCDC107, NUDT15, IQCH, FAM168A, ARSA, ARNT, AAGAB, TIMM17A, PWP1, HNRNPA0,
ARIH1, YJU2, KPTN, TXLNB, SPATA33, FAM13B, ANO6, RNF187, RASA3, EXOSC8, ALG5, AARS2, ZNF780B, NT5DC1, INKA2, HSP90AB1, HMGCR, GTF2B, FAM20C, DDX20, MYL6, MRPL55, DIAPH1, CEP135, UMPS,
DDX46, ZNF292, TTC13, SNRPB, PRRC2B, THG1L, AGBL3, SUCO, SDR39U1, NOTCH2NLB, DNAJC25-GNG10, DNAJC25, CIC, ABCA3, PAK1IP1, C6orf52, WDR83OS, WDR83, PAF1, MDM4, INTS12, GSTCD, CPLX2, IFT38, TMED5,
SEC22B, NOL12, IFNAR1, DUSP12, CCDC18, BNIP1, ZNF391, LRRC59, IRF9, ASNS, PLK3, PCYT1A, HDAC6, FAM43A, CHUK, C6orf89, ANAPC5, ZSWIM7, TTC19, TRIAP1, MZF1, DDX41, ZKSCAN8, RAD52, CUL5,
ATAD3A, SPACA6, RPS7, KDM8, GORAB, FAM107B, AP5S1, ANKRD13A, ETV4, CDK19, AMD1, VPS37A, WHR1, PPARGC1A, PDE4A, DXO, CNOT7, ABCB10, THAP10, LRRC49, HARS2, HARS1, ANKRD36C, YY1AP1, HDAC2,
DAP3, ARRDC2, ZNF212, DYNLT2B, PFKM, HIPK1, CRNKL1, CFAP61, CDK5RAP3, BLOC1S6, PPIL1, MYO3A, FBXW11, CLTC, CLN3, XRCC6, SLC35F5, NVL, DESI1, CRELD1, CYP51A1, ATP6V0A1, ZFC3H1, THAP2, EDC3,
SLC12A9, NUP133, LIN9, FAM234A, ANKRD13C, ZNF565, ZNF146, SECISBP2L, ARHGEF7, MRPL39, C9orf40, UCP2, MVK, HSD17B4, ZCWPW1, TFCP2, SEC11A, MEPCE, ARHGAP19, ZSCAN31, ZNF274, TMEM222, SOX8, RPS8, LMF1,
BNIP3, VIRMA, RPL23, PDE8A, BTN2A2, SMARCC2, HSD3B7, ELP5, DUSP10, CTDNEP1, SLF2, LZTR1, CYP4F11, ZNF567, ZNF18, WDR62, THAP8, TEDC1, MAGOHB, HCFC2, GLT8D2, CS, CETN3, CADM4, TMEM18,
SPRYD7, SEMA6D, DLGAP3, DHPS, UNK, MRPL38, IL12A, HAUS5, GARIN5A, EMC10, EIF3K, PEX39, CIMIP5, ASGR2, PPWD1, H2BC12, H2AC12, CENPK, BCL9, RGPD8, RGPD5, NR1H3, NAGK, MTBP, MRPL13,
ENDOV, DECR2, BLOC1S1, ACP2, TNIP1, NFIX, RCOR3, MBTPS2, LTN1, ERMP1, COX16, LINC02907, RHEBL1, PRPF3, OPN5, ERO1B, CACYBP, ANKRD18B, ZNF219, OGDH, EXO1, CDADC1, APC, UBTD1, TOB2,
MPC1, MMS19, AAAS, TCAF2, PEMT, ALG14, SLC33A1, ROPN1L, MRPL54, LUC7L2, HDAC8, FMC1-LUC7L2, FMC1, APBA3, XKR8, WDR26, VEZT, RNF182, FGD6, SLX9, ALDH9A1, VPS25, TTC21B, TOMM40, RBM22,
NBN, MAPK1IP1L, GET1, CMSS1, USP15, TLE3, RTL8B, NOTCH2, DNAAF2, DMKN, DDX59, CNTRL, C5, SENP1, RPS3, MRTO4, ISY1-RAB43, ISY1, GON4L, FGF7, EMC1, ZNF792, SEC23B, EXD2, COX7A2,
ZNG1A, TNFRSF21, RPAP2, NFX1, MSC, GLMN, COQ8B, CIPC, SOD2, PDCD6IP, NDUFAF6, GFRA1, RCBTB2, PPP2R5C, MRPS14, STK10, PROX1, PMVK, NRTN, FBXO22, FBXO17, CLASP2, BICC1, ZDHHC17, ZC3H6,
UBE2I, NPL, NOB1, NECAP2, FLCN, RPL6, PLEKHM3, MKLN1, BAMBI, TCF3, RPL41, PSD, PPAN-P2RY11, PPAN, MRPS15, MRPL4, FANCD2, SLC25A23, PLPP1, NIM1K, MTMR14, HDDC2, FBXO27, CHD1, TMCC2,
TATDN3, NSL1, MEF2A, KCTD15, GABARAP, ELP3, DNAH2, SKIC8, SIRT6, RBMS3, POLDIP3, PDGFD, PCNA, NRDC, MYOM3, CNOT6, CLPB, CFAP418, C15orf61, ANKRD24, ZNF594, ZNF428, ZNF250, NEK2, FAM161B,
COQ6, ZNF674, SLCO5A1, NMNAT1, NME2, LZIC, IRX3, THNSL1, SIRT5, RARS2, PPIH, PHIP, ORC3, FAM227B, DTWD1, ADRB2, ZNF827, SCRN2, RPA2, IPO4, ERLIN2, EIF3C, CFAP206, ZNF227, RPL36A-HNRNPH2,
RPL36A, PDCD2L, NDUFAF2, ERCC8, COX14, BTK, SCAMP3, MRPL27, HPS5, GTF2H1, EME1, RINT1, HS3ST3A1, ERBIN, CEP162, CCDC124, ATG101, UBN2, UBE2QL1, TUFT1, TFDP1, TAF13, RPTOR, RELT, PARPBP,
NUP37, SVOP, SAR1B, FGD4, COG3, WTAP, UNC13B, THUMPD3, MFAP3, MARCHF7, INSYN2B, INKA1, GORASP2, FAM114A2, DTX4, SPEF2, EIF2S1, ATP6V1D, ZNF622, POLG, MITD1, EPHX4, CITED2, ARHGEF1, YBX3
